Gene group: Non-coding RNAs (part 1 of 4)
Species: Homo sapiens
Database: HGNC gene groups
Description: A non-coding RNA (ncRNA) is a functional RNA molecule that is not translated into a protein. Less-frequently used synonyms are non-protein-coding RNA (npcRNA), non-messenger RNA (nmRNA) and functional RNA (fRNA). The term small RNA (sRNA) is often used for short bacterial ncRNAs. The DNA sequence from which a non-coding RNA is transcribed is often called an RNA gene.  Non-coding RNA genes include highly abundant and functionally important RNAs such as transfer RNA (tRNA) and ribosomal RNA (rRNA), as well as RNAs such as snoRNAs, microRNAs, siRNAs, snRNAs, exRNAs, and piRNAs and the long ncRNAs that include examples such as Xist and HOTAIR (see here for a more complete list of ncRNAs). The number of ncRNAs encoded within the human genome is unknown, however recent transcriptomic and bioinformatic studies suggest the existence of thousands of ncRNAs., but see Since many of the newly identified ncRNAs have not been validated for their function, it is possible that many are non-functional. References: PMID:32090359.
Identifier: HGNC group 475
Child terms with annotated genes: MicroRNAs (MIR) (1912); Transfer RNAs (TR) (611); Long non-coding RNAs (6695); Small nucleolar RNAs (564); Ribosomal RNAs (64); Small nuclear RNAs (51); Piwi-interacting RNA clusters (PIRC) (114); Vault RNAs (VTRNA) (6); RNAs, Ro60-associated Y (RNY) (4); Small NF90 (ILF3) associated RNAs (SNAR) (28)

MicroRNAs (MIR) (1912):
MIR6874, MIR6500, MIR7153, MIR4439, MIR9851, MIR6089, MIR425, MIR3156-2, MIR4780, MIR6779, MIR6858, MIR5189, MIR892A, MIR559, MIR3928, MIR4673, MIR3670-4, MIR361, MIR6828, MIR433, MIR6830, MIR760, MIR646, MIR33B, MIR6088,
MIR1262, MIR548H5, MIR4264, MIR1303, MIR548H1, MIR1908, MIR642A, MIR3180-1, MIR548O2, MIR620, MIR1260A, MIR5695, MIR4441, MIR509-3, MIR6499, MIR6090, MIR4741, MIR4787, MIR8067, MIR548F4, MIR224, MIR6127, MIR515-2, MIR3976, MIR4659B,
MIR598, MIR3138, MIR4255, MIR5579, MIR3671, MIR4301, MIR96, MIR30B, MIR8079, MIR4440, MIR5581, MIR4799, MIR4504, MIR5002, MIR548A1, MIR6726, MIR3977, MIR6738, MIR548AG1, MIR1302-11, MIR12131, MIR4709, MIR548AC, MIR6513, MIR4658,
MIR6746, MIR105-1, MIR4517, MIR4731, MIR6841, MIR4322, MIR548F3, MIR5011, MIR520C, MIR4776-1, MIR3201, MIR5692A2, MIR3974, MIR4650-2, MIR378E, MIR6780B, MIR328, MIR367, MIR8071-2, MIR506, MIR769, MIR7848, MIR3197, MIR217, MIR564,
MIR4729, MIR10524, MIR3144, MIR372, MIR450A1, MIR196A2, MIR4427, MIR12128, MIR4477B, MIR6831, MIR4645, MIR11401, MIR485, MIR4468, MIR7107, MIR5696, MIR4746, MIR8069, MIR297, MIR4660, MIR181B2, MIR21, MIR451B, MIR595, MIR3680-2,
MIR6846, MIR557, MIR16-1, MIR4679-2, MIR4485, MIR4759, MIR3064, MIR1273C, MIR4773-2, MIR548I2, MIR4315-1, MIR9986, MIR616, MIR12126, MIR4755, MIR6764, MIR3650, MIR10396A, MIR1288, MIR767, MIR526A2, MIR24-2, MIR936, MIR149, MIR4272,
MIR4644, MIRLET7I, MIR3684, MIR8056, MIR6795, MIR221, MIR199B, MIR617, MIR3940, MIR93, MIR6869, MIR5192, MIR23C, MIR548AY, MIR378J, MIR3196, MIR6867, MIR3165, MIR4489, MIR891B, MIR548A3, MIR520H, MIR371A, MIR3137, MIR216A,
MIR4682, MIR6810, MIR6889, MIR4662A, MIR6515, MIR146A, MIR663B, MIR452, MIR4299, MIR4641, MIR567, MIR7973-2, MIR4757, MIRLET7A1, MIR7846, MIR4514, MIR3142, MIR1233-2, MIR6736, MIR1244-4, MIR6083, MIR4252, MIR1298, MIR3202-1, MIR3195,
MIR6126, MIR5094, MIR3605, MIR302B, MIR181A2, MIR4448, MIR548AT, MIR105-2, MIR378D1, MIR8075, MIR1248, MIR520B, MIR6505, MIR124-2, MIR511, MIR6765, MIR548E, MIR5571, MIR556, MIR8073, MIR541, MIR3153, MIR218-1, MIR200C, MIR4315-2,
MIR302F, MIR4286, MIR6824, MIR630, MIR8058, MIR196B, MIR941-5, MIR1238, MIR320B1, MIR3657, MIR614, MIR4739, MIR6851, MIR5572, MIR588, MIRLET7E, MIR6870, MIR4639, MIR6072, MIR938, MIR487A, MIR6815, MIR6741, MIR656, MIRLET7A2,
MIR4444-1, MIR2114, MIR15B, MIR516B2, MIR525, MIR6862-1, MIR335, MIR4423, MIR607, MIR4453, MIR6784, MIR3115, MIR9-2, MIR3125, MIR4668, MIR548K, MIR2113, MIR5700, MIR520G, MIR4670, MIR3667, MIR4683, MIR5705, MIR10392, MIR6165,
MIR34B, MIR182, MIR3126, MIR8082, MIR5697, MIR4708, MIR4426, MIR4435-2, MIR4522, MIR500B, MIR4763, MIR6854, MIR10396B, MIR150, MIR6802, MIR3713, MIR4447, MIR3180-3, MIR708, MIR4425, MIR330, MIR4735, MIR1295B, MIR6844, MIR3686,
MIR8059, MIR4454, MIR23A, MIR4270, MIR1273H, MIR6817, MIR4665, MIR570, MIR128-2, MIR3183, MIR1261, MIR4470, MIR3670-3, MIR1284, MIR6879, MIR4266, MIR30C1, MIR4316, MIR379, MIR548BB, MIR623, MIR7852, MIR4298, MIR5188, MIR4712,
MIR451A, MIR5692C1, MIR3909, MIR4291, MIR4296, MIR4776-2, MIR1184-1, MIR125A, MIR4634, MIR3198-2, MIR320E, MIR3202-2, MIR5194, MIR20A, MIR3908, MIR6763, MIR1292, MIR3960, MIR4477A, MIR129-2, MIR3162, MIR6865, MIR653, MIR130A, MIR3646,
MIR3622A, MIR875, MIR1302-4, MIR6084, MIR5587, MIR6770-2, MIR4509-1, MIR651, MIR4699, MIR4722, MIR549A, MIR762, MIR597, MIR518D, MIR890, MIR6866, MIR552, MIR3160-2, MIR7973-1, MIR3199-1, MIRLET7F1, MIR1302-9, MIR1909, MIR4540, MIR4446,
MIR512-1, MIR517C, MIR6510, MIR3591, MIR718, MIR526A1, MIR5590, MIR644A, MIR4633, MIR4784, MIR634, MIR3147, MIR3689A, MIR5699, MIR4691, MIR8053, MIR6873, MIR3157, MIR548H4, MIR8061, MIR6759, MIR3158-1, MIR874, MIR4788, MIR3164,
MIR6791, MIR3166, MIR6733, MIR3170, MIR5008, MIR5585, MIR2052, MIR487B, MIR3145, MIR8078, MIR1276, MIR30C2, MIR924, MIR4762, MIR4734, MIR548B, MIR5708, MIR499A, MIR296, MIR6729, MIR1266, MIR675, MIR1243, MIR184, MIR1323,
MIR4421, MIR320D1, MIR6816, MIR320B2, MIR4257, MIR298, MIR16-2, MIR551A, MIR4752, MIR1229, MIR215, MIR6773, MIR3130-1, MIR6529, MIR3148, MIR3689B, MIR676, MIR3609, MIR138-1, MIR4640, MIR8066, MIR4785, MIR6754, MIR429, MIR1234,
MIR4451, MIR521-1, MIR1914, MIR3689F, MIR4526, MIR4510, MIR3156-3, MIR3191, MIR1246, MIR6719, MIR27A, MIR498, MIR103A1, MIR6849, MIR24-1, MIR299, MIR1269B, MIR8055, MIR7161, MIR544A, MIR5684, MIR449B, MIR2054, MIR6511A1, MIR6076,
MIR3942, MIR12115, MIR539, MIR5196, MIR2278, MIR2467, MIR4795, MIR6769B, MIR223, MIR7156, MIR127, MIR4503, MIR4797, MIR522, MIR6511A4, MIR4710, MIR591, MIR6077, MIR7702, MIR197, MIR374B, MIR4703, MIR548AB, MIR4457, MIR4793,
MIR4536-2, MIR1244-2, MIR513B, MIR548AX, MIR5583-1, MIR657, MIR1913, MIR4324, MIR380, MIR6859-3, MIR1-1, MIR555, MIR7157, MIR6807, MIR519C, MIR6878, MIR3614, MIR378G, MIR6514, MIR3670-1, MIR1208, MIR943, MIR3074, MIR3146, MIR6822,
MIR3688-1, MIR505, MIR7109, MIR7158, MIR10400, MIR208A, MIR636, MIR32, MIR668, MIR26A2, MIR5580, MIR4786, MIR519E, MIR152, MIR3613, MIR1915, MIR12116, MIR4310, MIR4483, MIR8072, MIR8060, MIR548AW, MIR5092, MIR7856, MIR4311,
MIR3179-4, MIR520F, MIR652, MIR6880, MIR4706, MIR1275, MIR135A2, MIR3938, MIR2110, MIR4681, MIR4505, MIR4713, MIR107, MIR3927, MIR548AI, MIR4508, MIR6785, MIR4435-1, MIR4767, MIR4666A, MIR376A1, MIR374A, MIR759, MIR326, MIR1193,
MIR6857, MIR548F1, MIR3152, MIR548H2, MIR548AK, MIR3134, MIR5701-1, MIR4535, MIR5681A, MIR2861, MIR8074, MIR488, MIR509-2, MIR3913-2, MIR4511, MIR5588, MIR603, MIR4268, MIR7151, MIR4313, MIR1200, MIR124-3, MIR584, MIR484, MIR4732,
MIR4718, MIR6821, MIR6512, MIR6837, MIR6506, MIR1247, MIR4328, MIR4486, MIR6812, MIR5004, MIR5687, MIR194-1, MIR146B, MIR3149, MIR3915, MIR1281, MIR641, MIR342, MIR130B, MIR4636, MIR12124, MIR8086, MIR212, MIR1471, MIR3139,
MIR494, MIR92B, MIR20B, MIR138-2, MIR514A2, MIR6716, MIR3161, MIR3128, MIR548H3, MIR3167, MIR624, MIR1283-1, MIR1912, MIR6771, MIR423, MIR7977, MIR124-1, MIRLET7A3, MIR4520-1, MIR6856, MIR4491, MIR3619, MIR4509-2, MIR6758, MIR548BA,
MIR4714, MIR3199-2, MIR204, MIR4743, MIR4686, MIR1291, MIR7849, MIR1302-7, MIR1185-2, MIR4436B1, MIR190B, MIR503, MIR6840, MIR1245B, MIR4309, MIR664A, MIR6718, MIR1295A, MIR6818, MIR6792, MIR3912, MIR3119-2, MIR6133, MIR569, MIR9500,
MIR9983, MIR103B1, MIR10226, MIR10523, MIR5685, MIR5089, MIR611, MIR9903, MIR6737, MIR8064, MIR4422, MIR5186, MIR761, MIR4418, MIR4771-2, MIR12129, MIR6882, MIR6780A, MIR548T, MIR8057, MIR6832, MIR99A, MIR4424, MIR573, MIR5584,
MIR1252, MIR513A1, MIR154, MIR193B, MIR5682, MIR1294, MIR518A2, MIR301B, MIR5692C2, MIR12121, MIR523, MIR203A, MIR4465, MIR6739, MIR4679-1, MIR5007, MIR4318, MIR941-4, MIR1827, MIR6125, MIR3936, MIR7976, MIR3616, MIR543, MIR4472-1,
MIR1225, MIR432, MIR12130, MIR3668, MIRLET7C, MIR30D, MIR548N, MIR4293, MIR4694, MIR4433B, MIR4507, MIR5006, MIR7108, MIR7974, MIR1179, MIR610, MIR4737, MIR3184, MIR5087, MIR323B, MIR181A1, MIR15A, MIR148A, MIR572, MIR5583-2,
MIR548X, MIR4647, MIR920, MIR139, MIR99B, MIR6813, MIR6868, MIR34C, MIR4314, MIR4292, MIR9-3, MIR3116-1, MIR3714, MIR4506, MIR132, MIR3155A, MIR147B, MIR4482, MIR6803, MIR548AS, MIR5090, MIR3907, MIR1282, MIR9718, MIR4701,
MIR1277, MIR3141, MIR375, MIR5591, MIR6734, MIR6888, MIR4305, MIR206, MIR4685, MIR486-1, MIR5691, MIR6770-3, MIR129-1, MIR4711, MIR4531, MIR300, MIR7703, MIR301A, MIR4536-1, MIR599, MIR6762, MIR4738, MIR1233-1, MIR1911, MIR34A,
MIR3118-2, MIR6776, MIR147A, MIR7114, MIR3975, MIR3658, MIR3155B, MIR4432, MIR1976, MIR602, MIR7515, MIR8080, MIR6871, MIR944, MIR4271, MIR3660, MIR519D, MIR3085, MIR6129, MIR3154, MIR1180, MIR645, MIR4720, MIR662, MIR4524B,
MIR33A, MIR568, MIR1185-1, MIR6827, MIR659, MIR4282, MIR3923, MIR604, MIR3180-4, MIR608, MIR26A1, MIR4697, MIR6745, MIR6770-1, MIR7847, MIR764, MIR3617, MIR4671, MIR1301, MIR6819, MIR3914-1, MIR492, MIR3675, MIR550A2, MIR550B2,
MIR106B, MIR3663, MIR4501, MIR613, MIR6756, MIR4285, MIR3120, MIR4500, MIR6743, MIR4727, MIR941-1, MIR6852, MIR7162, MIR802, MIR329-1, MIR6768, MIR4488, MIR4676, MIR142, MIR5093, MIR615, MIR548AH, MIR7704, MIR1293, MIR1178,
MIR4800, MIR382, MIR3163, MIR592, MIR3611, MIR3939, MIR491, MIR4747, MIR6798, MIR7111, MIR6862-2, MIR19B2, MIR1321, MIR4669, MIR1470, MIR4769, MIR3917, MIR4445, MIR30E, MIR6507, MIR579, MIR548AA1, MIR6068, MIR1204, MIR5010,
MIR4748, MIR4677, MIR12136, MIR3119-1, MIR4323, MIR6893, MIR1199, MIR545, MIR4796, MIR548C, MIR1302-6, MIR548AE2, MIR4774, MIR548Y, MIR4539, MIR502, MIR548AV, MIR1271, MIR17, MIR4666B, MIR5704, MIR3177, MIR3118-4, MIR5100, MIR378H,
MIR1468, MIR4276, MIR671, MIR766, MIR518F, MIR640, MIR638, MIR6715A, MIR202, MIR4728, MIR4437, MIR3192, MIR7855, MIR3920, MIR9902-1, MIR302D, MIR384, MIR548I4, MIR4724, MIR6790, MIR3929, MIR8077, MIR5197, MIR6073, MIR4684,
MIR921, MIR8089, MIR7160, MIR3140, MIR1283-2, MIR4269, MIR200B, MIR3680-1, MIR3129, MIR1305, MIR6085, MIR8081, MIR4643, MIR8076, MIR7155, MIR3180-5, MIR504, MIR23B, MIR4537, MIR633, MIR9899, MIR378F, MIR548V, MIR6744, MIR95,
MIR7844, MIR2909, MIR548BC, MIR1324, MIR4789, MIR6859-1, MIR6717, MIR1237, MIR4325, MIR3182, MIR4443, MIR548G, MIR1278, MIR635, MIR3185, MIR6894, MIR4320, MIR3651, MIR4302, MIRLET7G, MIR1972-2, MIR4773-1, MIR7843, MIR3672, MIR1537,
MIR4278, MIR629, MIR1205, MIR6890, MIR3918, MIR4766, MIR550A1, MIR612, MIR4723, MIR548AR, MIR3935, MIR4460, MIR548AJ1, MIR4698, MIR648, MIR1287, MIR12118, MIR4420, MIR7-3, MIR141, MIR3972, MIR551B, MIR6859-4, MIR324, MIR1972-1,
MIR4651, MIR4690, MIR548AE1, MIR1244-1, MIR3150A, MIR6069, MIR5586, MIR4648, MIR3193, MIR4430, MIR6887, MIR4476, MIR205, MIR5702, MIR10A, MIR663A, MIR29A, MIR6760, MIR4274, MIR4433A, MIR6842, MIR2117, MIR4281, MIR3689E, MIR7106,
MIR4653, MIR483, MIR26B, MIR466, MIR1290, MIR571, MIR6749, MIR373, MIR4999, MIR6839, MIR5683, MIR3689D1, MIR3648-2, MIR98, MIR585, MIR198, MIR133A2, MIR450A2, MIR103B2, MIR6835, MIR6086, MIR4674, MIR3118-3, MIR548AM, MIR3123,
MIR4295, MIR6079, MIR3620, MIR10525, MIR548Q, MIR548F2, MIR3189, MIR562, MIR3181, MIR3529, MIR10399, MIR4464, MIR6730, MIR183, MIR4253, MIR548AP, MIR558, MIR4721, MIR6836, MIR4761, MIR199A1, MIR7705, MIR29B2, MIR514A1, MIR376C,
MIR19B1, MIR9898, MIRLET7D, MIR135A1, MIR3158-2, MIR3131, MIR6755, MIR12119, MIR3919, MIR548AG2, MIR3135B, MIR3143, MIR185, MIR6070, MIR553, MIR4803, MIR3661, MIR103A2, MIR548AL, MIR4733, MIR378B, MIR4689, MIR7853, MIR517A, MIR4715,
MIR939, MIR133A1, MIR3606, MIR1184-3, MIR4279, MIR3926-2, MIR134, MIR4782, MIR4716, MIR5739, MIR632, MIR22, MIR516A2, MIR128-1, MIR665, MIR4524A, MIR7152, MIR6727, MIR542, MIR6787, MIR449A, MIR4487, MIR4472-2, MIR6788, MIR4764,
MIR6511A3, MIR4661, MIR3200, MIR5091, MIR8070, MIR496, MIR4758, MIR6850, MIR4740, MIR5195, MIR4326, MIR3159, MIR489, MIR1272, MIR1268B, MIR3652, MIR6757, MIR12117, MIR4667, MIR450B, MIR11181, MIR18B, MIR3922, MIR4438, MIR6071,
MIR10527, MIR6724-1, MIR4655, MIR770, MIR4798, MIR1302-10, MIR5680, MIR495, MIR499B, MIR377, MIR6775, MIR329-2, MIR216B, MIR8083, MIR4707, MIR5701-3, MIR6833, MIR1910, MIR140, MIR370, MIR885, MIR4509-3, MIR510, MIR181D, MIR517B,
MIR1297, MIR4518, MIR9-1, MIR6861, MIR4791, MIR4267, MIR4484, MIR2277, MIR1825, MIR412, MIR6826, MIR4329, MIR1226, MIR6805, MIR580, MIR181C, MIR1296, MIR4284, MIR4308, MIR642B, MIR589, MIR302E, MIR4306, MIR4779, MIR3678,
MIR3116-2, MIR5692A1, MIR4675, MIR8084, MIR3179-1, MIR520E, MIR3194, MIR4473, MIR302C, MIR3065, MIR744, MIR6724-4, MIR3691, MIR12123, MIR187, MIR4251, MIR7850, MIR153-1, MIR4290, MIR4771-1, MIR548AN, MIR144, MIR365A, MIR218-2, MIR12122,
MIR596, MIR516B1, MIR4516, MIR550A3, MIR3122, MIR1255B2, MIR527, MIR6731, MIR4434, MIR3190, MIR203B, MIR6872, MIR337, MIR941-3, MIR637, MIR6814, MIR934, MIR11400, MIR4749, MIR935, MIR181B1, MIR628, MIR1539, MIR4275, MIR30A,
MIR143, MIR6516, MIR6511B1, MIR12125, MIR186, MIR331, MIR647, MIR10398, MIR4462, MIR548AU, MIR1264, MIR4463, MIR548AQ, MIR3198-1, MIR3924, MIR5701-2, MIR4321, MIR548D2, MIR1228, MIR8085, MIR4262, MIR6811, MIR1843, MIR1286, MIR409,
MIR7110, MIR4502, MIR6721, MIR4528, MIR6838, MIR5693, MIR606, MIR194-2, MIR4638, MIR593, MIR4742, MIR4479, MIR1224, MIR4481, MIR500A, MIR12127, MIR548AD, MIR4692, MIR6800, MIR455, MIR548I1, MIR3681, MIR5193, MIR4512, MIR4312,
MIR6081, MIR3674, MIR4288, MIR1270, MIR6777, MIR6797, MIR4263, MIR889, MIR4783, MIR3178, MIR1289-1, MIR554, MIR6829, MIR937, MIR3692, MIR548X2, MIR4474, MIR3168, MIR1302-3, MIR1343, MIR3925, MIR320C2, MIR4444-2, MIR5088, MIR4327,
MIR892B, MIR9902-2, MIR4456, MIR3914-2, MIR7851, MIR4300, MIR137, MIR371B, MIR8063, MIR6130, MIR3662, MIR4801, MIR2355, MIR6808, MIR214, MIR153-2, MIR3916, MIR5698, MIR4700, MIR4642, MIR6895, MIR501, MIR1-2, MIR208B, MIR188,
MIR1231, MIR4330, MIR4778, MIR4498, MIR670, MIR4750, MIR6080, MIR3649, MIR6724-3, MIR7854, MIR877, MIR664B, MIR4704, MIR3121, MIR376A2, MIR6886, MIR6804, MIR4693, MIR5191, MIR1299, MIR191, MIR151B, MIR4492, MIR5692B, MIR101-1,
MIR6875, MIR4429, MIR424, MIR6748, MIR1263, MIR6834, MIR7112, MIR1202, MIR6820, MIR3610, MIR1257, MIR12113, MIR1469, MIR320D2, MIR1260B, MIR2681, MIR1249, MIR3615, MIR4496, MIR12132, MIR4662B, MIR3169, MIR4436B2, MIR4753, MIR3688-2,
MIR29C, MIR1302-2, MIR6751, MIR4273, MIR3179-3, MIR1285-2, MIR1258, MIR219A2, MIR4494, MIR586, MIR28, MIR4530, MIR5787, MIR576, MIR1322, MIR122, MIR411, MIR125B1, MIR1267, MIR5703, MIR4303, MIR4495, MIR4777, MIR4533, MIR10393,
MIR3665, MIR577, MIR563, MIR3622B, MIR12120, MIR4478, MIR6735, MIR4672, MIR520D, MIR378D2, MIR3926-1, MIR4260, MIR323A, MIR454, MIR4646, MIR29B1, MIR5706, MIR3655, MIR581, MIR6793, MIR1302-8, MIR11399, MIR1304, MIR6799, MIR1289-2,
MIR422A, MIR25, MIR548AZ, MIR7154, MIR2392, MIR4497, MIR4490, MIR892C, MIR1182, MIR1269A, MIR626, MIR3186, MIR6892, MIR548AA2, MIR4480, MIR548O, MIR302A, MIR7159, MIR145, MIR765, MIR601, MIR518C, MIR548Z, MIR3664, MIR222,
MIR2276, MIR195, MIR6715B, MIR6509, MIR1203, MIR6075, MIR6884, MIR509-1, MIR4513, MIR106A, MIR6809, MIR7-2, MIRLET7B, MIR100, MIR3689C, MIR8068, MIR1538, MIR1265, MIR3683, MIR2116, MIR338, MIR4317, MIR6825, MIR514A3, MIR711,
MIR4656, MIR548W, MIR8485, MIR5694, MIR6742, MIR4449, MIR3690, MIR3941, MIR519A2, MIR6782, MIR508, MIR6781, MIR325, MIR655, MIR600, MIR4280, MIR6859-2, MIR6722, MIR5582, MIR3124, MIR6796, MIR524, MIR891A, MIR6747, MIR6789,
MIR507, MIR574, MIR4297, MIR369, MIR5001, MIR449C, MIR362, MIR4283-1, MIR4287, MIR6502, MIR12133, MIR5690, MIR4637, MIRLET7F2, MIR6720, MIR3156-1, MIR6853, MIR3187, MIR346, MIR365B, MIR609, MIR4705, MIR6847, MIR548AO, MIR211,
MIR4466, MIR661, MIR3943, MIR4678, MIR6078, MIR200A, MIR548D1, MIR497, MIR4760, MIR1256, MIR3659, MIR4523, MIR942, MIR1307, MIR31, MIR363, MIR548L, MIR4650-1, MIR654, MIR6124, MIR4527, MIR3160-1, MIR583, MIR4520-2, MIR1253,
MIR6501, MIR3945, MIR1255A, MIR431, MIR378A, MIR7150, MIR3670-2, MIR4695, MIR1206, MIR758, MIR10522, MIR941-2, MIR4467, MIR515-1, MIR3978, MIR4538, MIR339, MIR3135A, MIR133B, MIR519A1, MIR6845, MIR6503, MIR4261, MIR3133, MIR4452,
MIR548S, MIR1245A, MIR514B, MIR518E, MIR190A, MIR548I3, MIR4659A, MIR627, MIR193A, MIR421, MIR940, MIR6848, MIR8052, MIR6881, MIR548AJ2, MIR7975, MIR6778, MIR532, MIR660, MIR4756, MIR526B, MIR575, MIR4307, MIR4519, MIR622,
MIR933, MIR8071-1, MIR3621, MIR4770, MIR887, MIR639, MIR381, MIR4649, MIR8054, MIR6732, MIR1250, MIR3188, MIR196A1, MIR4475, MIR544B, MIR6761, MIR4719, MIR3127, MIR2053, MIR320C1, MIR3173, MIR3175, MIR6860, MIR3973, MIR92A2,
MIR19A, MIR4635, MIR548P, MIR4745, MIR4696, MIR101-2, MIR3654, MIR4654, MIR6508, MIR6511A2, MIR125B2, MIR126, MIR3117, MIR4289, MIR3910-1, MIR4744, MIR6511B2, MIR4680, MIR4259, MIR378C, MIR4304, MIR512-2, MIR3921, MIR548A2, MIR8087,
MIR18A, MIR3118-1, MIR6750, MIR4442, MIR578, MIR3913-1, MIR1302-5, MIR3911, MIR6074, MIR1973, MIR4450, MIR548M, MIR587, MIR4781, MIR1181, MIR873, MIR9901, MIR649, MIR520A, MIR4283-2, MIR922, MIR521-2, MIR4794, MIR3171, MIR3151,
MIR4802, MIR3677, MIR2115, MIR6891, MIR6740, MIR12114, MIR4499, MIR376B, MIR6728, MIR6082, MIR5689, MIR6877, MIR4657, MIR4765, MIR12135, MIR5589, MIR4455, MIR4775, MIR8065, MIR6772, MIR9900, MIR9985, MIR1236, MIR4717, MIR199A2,
MIR4471, MIR6876, MIR6724-2, MIR3944, MIR4768, MIR5047, MIR550B1, MIR518B, MIR6855, MIR3937, MIR3682, MIR219A1, MIR6801, MIR4458, MIR4725, MIR7706, MIR3648-1, MIR410, MIR6774, MIR6766, MIR135B, MIR10397, MIR4277, MIR3666, MIR4663,
MIR4515, MIR320A, MIR6134, MIR5003, MIR1587, MIR345, MIR192, MIR658, MIR3934, MIR6786, MIR4664, MIR1184-2, MIR3612, MIR6794, MIR10526, MIR5681B, MIR4294, MIR631, MIR5009, MIR6883, MIR4265, MIR6885, MIR6132, MIR92A1, MIR1183,
MIR548F5, MIR4521, MIR6131, MIR340, MIR4790, MIR619, MIR3179-2, MIR493, MIR513A2, MIR548J, MIR448, MIR383, MIR5190, MIR3910-2, MIR6823, MIR4256, MIR516A1, MIR605, MIR1207, MIR7845, MIR650, MIR155, MIR3130-2, MIR4772, MIR4258,
MIR888, MIR4652, MIR3679, MIR4804, MIR6806, MIR4493, MIR3685, MIR625, MIR618, MIR6783, MIR3150B, MIR3059, MIR6753, MIR4529, MIR4254, MIR7-1, MIR6504, MIR210, MIR4428, MIR151A, MIR5187, MIR1197, MIR5707, MIR3174, MIR4688,
MIR519B, MIR3176, MIR3132, MIR643, MIR1251, MIR4319, MIR6864, MIR590, MIR548U, MIR6752, MIR1285-1, MIR136, MIR513C, MIR3136, MIR2682, MIR4754, MIR4751, MIR378I, MIR6769A, MIR4525, MIR1306, MIR490, MIR4431, MIR4726, MIR876,
MIR219B, MIR7978, MIR4632, MIR10B, MIR621, MIR6843, MIR10394, MIR27B, MIR4730, MIR4436A, MIR1268A, MIR8088, MIR1255B1, MIR3618, MIR4736, MIR4534, MIR7113, MIR4469, MIR1244-3, MIR486-2, MIR5000, MIR8062, MIR518A1, MIR1227, MIR6128,
MIR148B, MIR374C, MIR6767, MIR3180-2, MIR5688, MIR1279, MIR561, MIR4687, MIR582, MIR1302-1, MIR6863, MIR3689D2

Transfer RNAs (TR) (611):
NMTRQ-CTG1-1, TRS-GCT4-3, NMTRQ-TTG9-1, TRA-CGC5-1, TRL-AAG6-1, TRT-AGT3-1, TRX-CAT2-1, TRE-CTC2-1, TRP-TGG3-3, TRE-TTC2-1, TRK-CTT14-1, TRC-GCA9-1, TRQ-CTG1-3, TRUND-NNN5-1, TRL-CAG2-1, TRI-AAT4-1, TRA-AGC1-1, TRQ-CTG7-1, TRQ-CTG9-1, TRK-CTT2-1, TRV-CAC8-1, TRA-AGC11-1, TRQ-TTG3-3, TRR-ACG2-4, TRL-TAA2-1,
TRE-TTC9-1, TRK-CTT15-1, TRA-CGC3-1, TRG-CCC8-1, TRR-TCG5-1, TRT-TGT1-1, NMTRL-TAA4-1, TRI-AAT9-1, TRK-TTT6-1, TRY-GTA7-1, TRE-TTC14-1, TRS-GCT4-2, TRL-CAA1-2, TRK-TTT2-1, TRA-AGC14-2, TRA-CGC1-1, TRL-TAG3-1, TRN-GTT3-1, TRA-TGC3-1, TRT-CGT4-1, TRS-CGA1-1, TRE-CTC3-1, TRL-CAG1-2, NMTRQ-TTG7-1, TRG-GCC4-1,
TRL-CAA3-1, TRV-TAC1-1, TRP-AGG3-1, TRI-GAT1-3, TRN-GTT2-2, TRA-CGC2-1, TRM-CAT2-1, NMTRQ-TTG3-1, MT-TS1, TRR-TCT3-2, TRA-AGC7-1, TRR-TCG3-1, NMTRQ-TTG14-1, TRD-GTC2-8, TRI-AAT6-1, TRY-GTA11-1, TRR-CCG2-1, NMTRQ-TTG12-1, TRR-CCT7-1, TRE-TTC3-1, TRN-GTT19-2, TRL-CAG1-7, TRS-AGA2-3, TRS-AGA2-4, TRQ-TTG1-1,
TRX-CAT1-6, TRH-GTG1-3, MT-TI, TRL-CAA5-1, TRK-TTT15-1, TRI-AAT1-1, TRA-TGC3-2, TRK-CTT10-1, TRG-GCC2-6, TRW-CCA1-1, TRM-CAT7-1, TRL-CAA1-1, TRX-CAT1-4, TRR-TCG1-1, NMTRL-TAA3-1, TRK-CTT2-3, TRR-TCT4-1, TRS-GCT2-1, TRV-CAC1-7, TRN-GTT9-1, TRV-AAC1-5, TRT-CGT2-1, TRI-AAT5-5, TRK-TTT3-4, TRQ-CTG4-1,
TRN-GTT25-1, NMTRQ-TTG6-1, TRG-GCC1-4, TRQ-TTG4-1, TRG-CCC2-2, TRL-TAG2-1, TRL-AAG2-4, TRN-GTT26-1, TRS-GCT3-1, TRP-CGG1-1, TRY-GTA1-1, TRI-AAT8-1, TRN-GTT13-1, TRD-GTC2-6, TRF-GAA2-1, TRL-CAG2-2, TRK-CTT13-1, MT-TS2, TRG-TCC2-4, TRS-AGA2-5, TRL-AAG8-1, TRK-CTT5-1, TRC-GCA9-3, TRF-GAA10-1, TRN-GTT1-1,
TRN-GTT11-1, TRF-GAA6-1, TRA-TGC5-1, NMTRL-TAA6-1, TRUND-NNN1-1, TRS-TGA1-1, TRG-CCC7-1, TRK-TTT3-5, TRG-GCC3-1, TRT-AGT2-2, TRR-CCT6-1, TRI-TAT1-1, TRA-TGC7-1, TRG-GCC2-5, TRC-GCA8-1, TRH-GTG1-4, TRG-GCC1-2, TRT-AGT6-1, TRG-TCC5-1, TRS-TGA3-1, TRF-GAA8-1, NMTRQ-TTG13-1, TRV-AAC1-4, TRG-TCC4-1, TRP-TGG5-1,
TRV-AAC4-1, TRQ-CTG2-1, TRR-CCT1-1, TRL-AAG1-1, TRV-TAC1-2, TRM-CAT1-1, TRF-GAA9-1, TRK-CTT1-1, TRG-TCC2-2, TRY-GTA5-3, TRQ-CTG8-2, TRE-TTC10-1, TRD-GTC2-4, TRC-GCA20-1, TRL-TAA3-1, TRN-GTT23-1, TRA-AGC21-1, TRF-GAA1-4, TRD-GTC2-9, TRV-CAC11-2, TRR-CCT4-1, TRL-TAG4-1, TRD-GTC2-1, TRN-ATT1-1, NMTRV-TAC1-1,
TRQ-CTG1-5, TRX-CAT3-1, TRA-AGC15-1, TRG-CCC3-1, TRG-GCC2-1, TRN-GTT2-5, NMTRS-TGA2-1, TRM-CAT6-1, TRK-CTT2-2, TRE-TTC4-1, TRS-AGA2-6, TRY-GTA5-1, TRL-TAG1-1, TRR-ACG2-2, TRN-GTT15-1, MT-TM, TRN-GTT22-1, TRX-CAT1-5, TRC-GCA12-1, TRP-CGG1-3, TRE-CTC1-4, TRK-TTT10-1, TRR-TCG4-1, TRS-AGA1-1, TRN-GTT15-2,
TRC-GCA9-2, TRP-AGG2-1, TRC-GCA22-1, TRC-GCA10-1, TRV-CAC1-1, TRD-GTC8-1, TRH-GTG1-2, TRN-GTT16-3, TRG-CCC2-1, TRL-AAG2-3, TRN-GTT6-1, TRP-AGG2-7, TRV-CAC7-1, TRN-GTT16-1, TRP-TGG3-5, TRE-CTC1-1, MT-TH, TRG-GCC1-3, TRS-ACT1-1, TRL-TAA5-1, TRV-AAC1-3, TRA-AGC2-2, TRT-AGT1-2, TRY-GTA5-5, TRA-TGC8-1,
TRL-CAA6-1, TRU-TCA3-1, TRC-GCA24-1, TRQ-CTG16-1, TRQ-CTG13-1, TRR-TCT1-1, TRA-AGC12-1, TRC-GCA13-1, MT-TN, TRI-TAT2-1, TRM-CAT4-2, TRL-CAG1-4, TRE-TTC13-1, TRA-AGC10-1, TRK-CTT1-2, TRF-GAA1-1, TRI-AAT7-1, TRU-TCA1-1, TRQ-CTG12-1, TRE-TTC8-2, TRK-TTT8-1, TRR-TCG6-1, TRV-CAC11-1, TRT-TGT2-1, TRI-TAT2-2,
TRR-CCT3-1, NMTRQ-TTG1-1, TRH-GTG1-5, TRD-GTC2-2, TRL-CAG1-3, TRN-GTT5-1, TRE-TTC1-2, TRV-TAC4-1, TRN-GTT7-1, TRF-GAA11-1, TRA-TGC4-1, TRQ-TTG10-1, TRK-CTT6-1, TRN-GTT21-1, TRQ-CTG3-2, TRT-AGT1-3, TRV-CAC3-1, TRD-GTC2-5, TRN-GTT2-4, TRG-CCC4-1, TRE-TTC2-2, TRE-TTC12-1, TRI-GAT1-2, TRW-CCA3-3, MT-TR,
TRX-CAT1-8, TRY-ATA1-1, TRK-CTT8-1, TRQ-CTG11-1, TRUND-NNN3-1, TRD-GTC2-10, TRC-GCA23-1, NMTRQ-TTG4-1, TRC-GCA2-3, TRT-AGT7-1, TRG-TCC2-3, TRR-TCT5-1, TRD-GTC4-1, TRL-AAG7-1, TRV-AAC6-1, TRA-AGC9-2, TRQ-CTG1-4, TRE-CTC5-1, TRN-GTT27-1, TRP-CGG1-2, TRH-GTG1-6, TRI-AAT11-1, TRA-AGC17-1, TRF-GAA1-2, TRS-AGA2-2,
TRG-GCC2-3, MT-TG, TRQ-CTG17-1, NMTRQ-TTG10-1, TRP-TGG3-4, NMTRP-TGG1-1, TRM-CAT4-1, TRK-CTT11-1, TRV-CAC5-1, TRT-CGT3-1, TRR-CCG1-2, TRL-CAA2-1, TRSUP-TTA1-1, TRV-AAC2-1, TRK-TTT3-1, TRV-CAC10-1, TRK-TTT11-1, TRS-CGA3-1, TRR-TCT2-1, TRR-TCG2-1, TRN-GTT2-3, TRC-GCA18-1, TRQ-CTG6-1, TRS-GCT4-1, TRM-CAT3-2,
TRK-CTT3-1, TRL-AAG5-1, TRC-GCA11-1, TRC-GCA25-1, TRE-TTC7-1, TRV-CAC1-4, TRN-GTT20-1, TRV-CAC1-6, TRI-AAT12-1, MT-TQ, TRC-GCA21-1, TRQ-TTG3-1, TRP-CGG2-1, TRS-TGA4-1, TRP-AGG6-1, TRR-CCT9-1, TRG-GCC1-1, TRA-AGC20-1, NMTRL-TAA2-1, TRI-TAT2-3, TRW-CCA5-1, NMTRL-TAA1-1, NMTRL-TAA5-1, TRQ-TTG5-1, TRA-AGC8-1,
TRA-TGC1-1, TRQ-CTG8-1, TRE-CTC7-1, TRP-TGG3-2, TRT-CGT6-1, TRL-TAA1-1, TRT-AGT4-1, TRY-GTA3-1, TRV-CAC13-1, TRC-GCA6-1, TRK-CTT2-5, TRS-GCT5-1, TRT-TGT3-1, MT-TD, TRG-CCC5-1, TRD-GTC3-1, TRN-GTT2-7, TRK-TTT12-1, TRR-TCT3-1, TRG-GCC2-2, TRR-CCG1-1, TRG-TCC6-1, TRG-GCC2-4, TRL-AAG1-2, TRG-CCC1-2,
TRL-AAG1-3, TRH-GTG1-9, TRP-TGG4-1, TRK-CTT16-1, TRR-CCT5-1, TRP-TGG2-1, TRP-AGG2-8, TRV-CAC1-5, TRG-TCC3-1, TRQ-CTG5-1, TRE-CTC1-5, TRK-TTT14-1, TRV-CAC1-2, TRX-CAT1-1, TRF-GAA7-1, TRP-GGG1-1, TRS-AGA5-1, TRA-AGC6-1, TRC-GCA7-1, TRK-CTT9-1, TRG-TCC2-5, NMTRQ-TTG2-1, TRC-GCA14-1, TRC-GCA1-1, TRK-TTT4-1,
TRP-AGG2-2, TRQ-CTG1-1, TRM-CAT5-2, TRG-GCC5-1, TRC-GCA3-1, TRC-GCA15-1, TRQ-TTG2-1, TRD-GTC1-1, TRQ-CTG10-1, TRY-GTA9-1, TRA-TGC9-1, TRV-AAC5-1, TRA-AGC18-1, TRE-TTC5-1, TRC-GCA2-2, TRV-CAC4-1, TRS-AGA6-1, TRL-CAG1-6, TRY-GTA8-1, MT-TL2, TRA-AGC23-1, TRQ-TTG6-1, TRP-AGG4-1, TRQ-CTG3-1, TRD-GTC2-3,
TRS-AGA3-1, NMTRQ-TTG8-1, TRD-GTC9-1, TRL-AAG3-1, TRX-CAT1-3, TRK-CTT12-1, TRP-TGG3-1, TRY-GTA12-1, TRA-TGC6-1, MT-TF, TRC-GCA4-1, TRV-AAC1-2, TRV-CAC14-1, TRP-AGG2-4, TRN-GTT2-6, TRT-AGT5-1, TRF-GAA4-1, TRQ-CTG1-2, TRK-CTT7-1, MT-TA, TRF-GAA1-3, TRE-CTC1-7, TRA-AGC19-1, TRK-TTT1-1, TRD-GTC6-1,
TRT-TGT5-1, NMTRQ-TTG11-1, TRG-GCC6-1, TRE-CTC1-2, TRL-AAG2-1, TRG-CCC6-1, TRN-GTT24-1, MT-TV, NMTRS-TGA1-1, TRY-GTA2-1, TRE-CTC1-3, TRP-AGG2-3, TRC-GCA9-4, TRC-GCA19-1, TRA-AGC24-1, TRT-CGT5-1, TRN-GTT16-5, TRL-CAG1-1, TRF-GAA1-6, TRC-GCA2-1, TRA-AGC12-3, TRI-AAT10-1, MT-TK, MT-TC, TRS-GCT6-1,
TRL-AAG4-1, TRN-GTT12-1, TRI-GAT1-1, TRA-AGC5-1, TRH-GTG2-1, TRW-CCA2-1, TRW-CCA4-1, TRA-AGC18-2, TRE-TTC8-1, TRI-TAT3-1, TRY-GTA5-2, TRK-TTT7-1, TRE-TTC4-2, TRS-CGA4-1, NMTRQ-TTG15-1, TRG-TCC2-1, TRG-CCC1-1, TRU-TCA2-1, TRI-AAT2-1, TRL-AAG2-2, TRQ-TTG3-2, TRS-AGA2-1, TRR-ACG2-1, MT-TW, TRR-CCT2-1,
TRI-AAT5-4, TRR-ACG1-3, TRI-AAT5-2, TRY-GTA10-1, TRA-AGC9-1, TRE-CTC1-6, TRK-TTT13-1, TRA-AGC4-1, TRW-CCA3-1, TRD-GTC2-11, TRN-GTT9-2, TRQ-CTG4-2, TRN-GTT10-1, TRS-AGA4-1, TRK-TTT5-1, TRV-CAC2-1, TRM-CAT4-3, TRL-CAG1-5, TRE-CTC16-1, TRT-TGT4-1, TRK-TTT3-2, TRQ-CTG8-3, TRN-GTT11-2, TRM-CAT3-1, TRK-CTT2-4,
MT-TE, TRP-AGG1-1, TRD-GTC5-1, TRI-AAT5-3, TRS-CGA2-1, TRT-AGT1-1, TRT-CGT1-1, TRY-GTA5-4, TRE-TTC6-1, TRR-ACG2-3, TRUND-NNN2-1, TRUND-NNN4-1, MT-TP, TRV-CAC1-3, TRR-CCG1-3, TRV-AAC1-1, TRV-TAC2-1, TRA-AGC8-2, TRA-AGC12-2, TRE-TTC1-1, TRH-GTG1-7, TRN-ATT1-2, TRN-GTT17-1, TRS-GCT1-1, TRA-AGC3-1,
TRG-GCC1-5, TRP-AGG2-5, MT-TY, TRL-TAA4-1, NMTRQ-TTG5-1, TRC-ACA1-1, TRP-AGG2-6, TRA-AGC13-1, TRW-CCA3-2, TRV-TAC3-1, TRV-CAC9-1, TRI-AAT3-1, TRN-GTT2-8, TRX-CAT1-2, TRF-GAA1-5, TRK-TTT3-3, TRV-CAC6-1, TRY-GTA4-1, TRA-AGC13-2, TRM-CAT5-1, TRN-GTT2-1, TRR-ACG1-2, TRC-GCA16-1, TRA-AGC14-1, TRT-TGT6-1,
TRF-GAA12-1, TRF-GAA5-1, MT-TL1, TRR-ACG1-1, TRC-GCA2-4, TRP-TGG1-1, TRA-CGC4-1, TRD-GTC10-1, TRY-GTA6-1, TRE-TTC11-1, TRC-GCA17-1, TRX-CAT1-7, TRA-AGC2-1, TRK-CTT4-1, TRG-TCC1-1, TRG-TCC2-6, TRA-AGC16-1, TRI-AAT7-2, TRV-AAC7-1, TRH-GTG1-1, TRN-GTT4-1, TRL-CAA4-1, TRC-GCA5-1, TRT-AGT2-1, NMTRS-TGA3-1,
TRS-TGA2-1, TRV-AAC3-1, TRI-AAT5-1, TRD-GTC2-7, TRN-GTT8-1, TRH-GTG1-8, TRN-GTT18-1, TRK-TTT9-1, TRA-TGC2-1, TRF-GAA3-1, MT-TT

Long non-coding RNAs (6695):
A1BG-AS1, A2M-AS1, A2ML1-AS1, A2ML1-AS2, AADACL2-AS1, AASDH-DT, AASDHPPT-AS1, AATBC, ABCA9-AS1, ABCC5-AS1, ABCF1-DT, ABHD15-AS1, ABHD16A-AS1, ABHD16B-AS1, ABLIM2-DT, ABR-AS1, AC002480.2, AC010275.1, ACAD9-DT, ACAP2-IT1, ACBD3-AS1, ACE2-DT, ACER3-AS1, ACOT12-DT, ACOXL-AS1,
ACSL1-DT, ACSL3-AS1, ACSL6-AS1, ACSL6-AS2, ACSS3-AS1, ACTA2-AS1, ACTL6A-AS1, ACTN1-DT, ACTN3-AS1, ACTN4-AS1, ACTR3-AS1, ACVR2B-AS1, ADAD1-AS1, ADAD2-AS1, ADAM7-AS1, ADAM7-AS2, ADAMTS10-AS1, ADAMTS16-AS1, ADAMTS16-DT, ADAMTS17-AS1, ADAMTS19-AS1, ADAMTS3-AS1, ADAMTS3-AS2, ADAMTS3-AS3, ADAMTS6-DT,
ADAMTS9-AS1, ADAMTS9-AS2, ADAMTSL4-AS1, ADAMTSL4-AS2, ADARB2-AS1, ADCY2-AS1, ADCY2-AS2, ADCY6-DT, ADD1-DT, ADD2-AS1, ADD3-AS1, ADGB-DT, ADGRA1-AS1, ADGRB3-DT, ADGRD1-AS1, ADGRD1-AS2, ADGRF5-AS1, ADGRL1-AS1, ADGRL3-AS1, ADGRL3-AS2, ADGRL3-AS3, ADGRV1-AS1, ADIPINT, ADIPOQ-AS1, ADIRF-AS1,
ADK-AS1, ADM-DT, ADNP-AS1, ADORA1-AS1, ADORA1-AS2, ADORA2A-AS1, ADPGK-AS1, ADPRH-AS1, AFAP1-AS1, AFAP1-AS2, AFDN-DT, AFF1-AS1, AFF2-IT1, AFF4-DT, AFTPH-DT, AGA-DT, AGAP1-IT1, AGAP2-AS1, AGBL1-AS1, AGBL4-AS1, AGBL4-IT1, AGBL5-AS1, AGBL5-IT1, AGK-DT, AGPAT4-IT1,
AGXT2-AS1, AHI1-DT, AIRN, AJUBA-DT, AK2-AS1, AK5-AS1, AKAIN1-AS1, AKAP1-DT, AKAP13-AS1, AKT3-IT1, ALDH1A2-AS1, ALDH1A3-AS1, ALDH1L1-AS1, ALDH1L1-AS2, ALDOC-AS1, ALG13-AS1, ALG9-IT1, ALKBH3-AS1, ALMS1-IT1, ALPK2-AS1, AMANZI, AMMECR1-IT1, AMN1-AS1, AMPD2-AS1, ANAPC4-AS1,
ANK2-AS1, ANK2-AS2, ANK3-DT, ANKH-AS1, ANKH-DT, ANKHD1-DT, ANKRD10-IT1, ANKRD13C-DT, ANKRD17-AS1, ANKRD17-DT, ANKRD27-AS1, ANKRD31-DT, ANKRD33B-AS1, ANKRD34C-AS1, ANKRD35-DT, ANKRD42-DT, ANKRD44-AS1, ANKRD44-DT, ANKRD44-IT1, ANKRD55-AS1, ANKRD6-AS1, ANKRD65-AS1, ANO1-AS1, ANO3-AS1, ANP32A-IT1,
ANXA10-AS1, ANXA2R-AS1, ANXA2R-OT1, AOAH-IT1, AOPEP-AS1, AP1AR-DT, AP1G2-AS1, AP4B1-AS1, APBB2-AS1, APC2-AS1, APCDD1L-DT, APOA1-AS, APOBEC3B-AS1, APP-DT, APPAT, APPBP2-DT, APRG1, APTR, AQP4-AS1, AQP5-AS1, ARAP1-AS1, ARAP1-AS2, ARAP2-AS1, ARAP3-DT, ARB2A-AS1,
ARB2A-AS2, ARB2A-DT, ARF4-AS1, ARFGEF1-DT, ARGLU1-DT, ARHGAP11A-DT, ARHGAP11B-DT, ARHGAP15-AS1, ARHGAP22-IT1, ARHGAP24-AS1, ARHGAP26-AS1, ARHGAP26-IT1, ARHGAP28-AS1, ARHGAP29-AS1, ARHGAP31-AS1, ARHGAP42-AS1, ARHGAP44-AS1, ARHGAP5-AS1, ARHGEF17-AS1, ARHGEF18-AS1, ARHGEF2-AS1, ARHGEF2-AS2, ARHGEF25-AS1, ARHGEF26-AS1, ARHGEF28-AS1,
ARHGEF28-AS2, ARHGEF28-AS3, ARHGEF3-AS1, ARHGEF35-AS1, ARHGEF38-DT, ARHGEF38-IT1, ARHGEF4-AS1, ARHGEF7-AS1, ARHGEF7-AS2, ARHGEF7-IT1, ARHGEF9-IT1, ARID1B-AS1, ARIH2OS, ARL14EP-DT, ARLNC1, ARMC2-AS1, ARMCX3-AS1, ARNILA, ARNT2-AS1, ARNT2-AS2, ARNT2-AS3, ARNT2-DT, ARPP21-AS1, ARRDC1-AS1, ARRDC3-AS1,
ARSD-AS1, ARSJ-DT, ASAH1-AS1, ASAP1-IT1, ASAP1-IT2, ASB15-AS1, ASB16-AS1, ASB6-AS1, ASH1L-AS1, ASH1L-IT1, ASIC2-AS1, ASIC2-AS2, ASIC2-AS3, ASIC4-AS1, ASMER1, ASMER2, ASMTL-AS1, ASTILCS, ASTN2-AS1, ASXL3-DT, ATF1-AS1, ATF6-DT, ATF7-AS1, ATG10-AS1, ATG10-IT1,
ATG12-AS1, ATG4C-AS1, ATOX1-AS1, ATP10A-DT, ATP10D-DT, ATP11A-AS1, ATP11AUN, ATP11B-DT, ATP13A3-DT, ATP13A4-AS1, ATP13A5-AS1, ATP1A1-AS1, ATP1B3-AS1, ATP2A1-AS1, ATP2B1-AS1, ATP2B2-IT1, ATP2B2-IT2, ATP2C2-AS1, ATP5IF1-AS1, ATP6AP1-DT, ATP6V0D1-DT, ATP6V0E2-AS1, ATP6V1B1-AS1, ATP8A1-DT, ATP8B1-AS1,
ATP9B-AS1, ATXN1-AS1, ATXN2-AS, ATXN7L3-AS1, ATXN8OS, AVPR1B-DT, AZIN1-AS2, B3GALT1-AS1, B3GALT5-AS1, B3GAT1-DT, B4GALT1-AS1, B4GALT4-AS1, B4GAT1-DT, BAALC-AS1, BAALC-AS2, BABAM2-AS1, BABAM2-AS2, BACE1-AS, BACE2-IT1, BACH1-AS1, BACH1-IT1, BACH1-IT2, BACH1-IT3, BAG5-AS1, BAIAP2-DT,
BALR6, BANCR, BANK1-AS1, BARX1-DT, BASP1-AS1, BAZ1A-AS1, BAZ2B-AS1, BBOX1-AS1, BBS7-DT, BCAN-AS1, BCAN-AS2, BCAR3-AS1, BCAR4, BCAS1-AS1, BCAS3-AS1, BCAT1-AS1, BCAT1-DT, BCDIN3D-AS1, BCL10-AS1, BCL11B-AS1, BCL2L1-AS1, BCL6-AS1, BCYRN1, BDKRB1-AS1, BDNF-AS
